Organism: Homo sapiens
Source: KEA3, STRING library
Content: functional partners from STRING

Associated proteins (531):
A1BG-AS1, AARS1, AARS2, ACIN1, ACTR2, ADGRB3, AKT1, AKT2, AKT3, ANKEF1, ANKIB1, ARHGAP32, ATG10, ATG101, ATG12, ATG13, ATG16L1, ATG16L2, ATG2A, ATG2B, ATG3, ATG4A, ATG4B, ATG4C, ATG4D,
ATG5, ATG7, ATG9A, ATN1, ATP8B2, ATR, AURKA, AURKB, AURKC, AUTS2, AWAT1, AXIN1, AXIN2, BCAS3, BECN1, BLK, BOLA2, BOLA2B, BRCA2, C1orf174, CABYR, CALM1, CALM2, CALM3, CAMK1,
CAMK1D, CAMK1G, CAMK4, CATSPER4, CDC37, CDC7, CDK1, CDK10, CDK12, CDK13, CDK15, CDK16, CDK17, CDK18, CDK2, CDK20, CDK3, CDK4, CDK5, CDK6, CDKL1, CDKL2, CDKL4, CENPE, CHD1L,
CHEK1, CHEK2, CLIP4, CNPY1, CRYBA2, CRYBB3, CSK, CSNK1D, CSNK1E, CSNK1G3, CSNK2A1, CSNK2A2, CSNK2A3, CTDSPL2, CTNNB1, CWF19L2, CYCS, DAP3, DAPK2, DAPK3, DICER1, DNAJA3, DNAJC3, DNAL4, DNM1,
DNM1L, DNM2, DNM3, DNPEP, DVL1, DVL2, DYNLL1, DYNLL2, DYRK4, ELP3, EPCAM, EPHA3, EXTL1, FGF5, FGFR3, FGFRL1, FKTN, FMN1, FOXK1, FOXK2, FOXL2, FRK, FUNDC1, FUNDC2, FURIN,
FYN, FZD2, FZD8, GABARAP, GABARAPL1, GABARAPL2, GAK, GALNT12, GFRA1, GORAB, GPRC5D, GREM1, GSK3B, GTF2E2, GUCY2F, HAS2, HCK, HDAC1, HDAC10, HDAC2, HDAC3, HDAC4, HDAC5, HDAC6, HDAC7,
HDAC8, HDAC9, HECW1, HECW2, HIC1, HMOX1, HRAS, HSP90AA1, HSP90AB1, HUNK, IGBP1, IGF2, IGF2BP1, IMP3, IP6K1, IP6K2, IP6K3, IPMK, IRAK4, IST1, JAZF1, JUN, JUNB, JUND, KAT6A,
KCNH1, KCNH5, KDR, KIF11, KIF12, KIF13A, KIF13B, KIF14, KIF15, KIF16B, KIF17, KIF18A, KIF18B, KIF19, KIF1A, KIF1B, KIF1C, KIF20A, KIF20B, KIF21A, KIF21B, KIF22, KIF23, KIF24, KIF25,
KIF26A, KIF26B, KIF27, KIF2A, KIF2B, KIF2C, KIF3A, KIF3B, KIF3C, KIF4A, KIF4B, KIF5A, KIF5B, KIF5C, KIF6, KIF7, KIF9, KIFC1, KIFC2, KIFC3, KREMEN2, KRT71, LCK, LCP1, LIN28A,
LMTK3, LYN, MAN2C1, MAP1LC3A, MAP1LC3B, MAP1LC3B2, MAP1LC3C, MAP2K1, MAP2K2, MAP2K3, MAP2K4, MAP2K5, MAP2K6, MAP2K7, MAP3K12, MAP3K13, MAP3K14, MAP3K21, MAP3K7CL, MAP3K8, MAPK1, MAPK10, MAPK11, MAPK12, MAPK13,
MAPK14, MAPK15, MAPK3, MAPK4, MAPK6, MAPK7, MAPK8, MAPK9, MAPKAPK2, MAPKAPK3, MAPKAPK5, MARK3, MELK, METTL17, MFN1, MFN2, MIB1, MIB2, MKNK2, MLH1, MLH3, MOCS3, MOGS, MOS, MRPS35,
MRPS5, MSH2, MSH6, MT-CO1, MTOR, MUTYH, MX1, MX2, MYCBP2, MYH11, MYLK2, MYLK4, NAE1, NBR1, NEK2, NEK3, NEK6, NEK7, NFE2L1, NIM1K, NIPSNAP1, NR3C1, NRBP2, NRP2, NTRK1,
NTRK2, NTRK3, NUAK1, NUAK2, OPA1, OXSR1, PAK2, PAK4, PASK, PCSK9, PDLIM1, PDPK1, PEX3, PFAS, PHKG1, PHKG2, PI4KA, PI4KB, PIK3C2A, PIK3C2B, PIK3C2G, PIK3C3, PIK3CA, PIK3CB, PIK3CD,
PIK3CG, PIK3R2, PIK3R4, PIM1, PIM2, PIM3, PINK1, PKMYT1, PLA2G2A, PLCB1, PLCB2, PLCB3, PLCB4, PLCD1, PLCD3, PLCD4, PLCE1, PLCG1, PLCG2, PLCH1, PLCH2, PLCL1, PLCL2, PLCZ1, PLS1,
PLS3, PLSCR1, PLSCR2, PLSCR3, PLSCR4, PLSCR5, PMS1, PMS2, PNCK, PNOC, POLD1, PPARG, PRKAA1, PRKAA2, PRKACA, PRKACB, PRKACG, PRKCZ, PRKDC, PRKN, PRKX, PRP4K, PSKH1, PSKH2, PTEN,
PTK7, PTPRK, RAB12, RAE1, RAI14, RANBP10, RANBP9, RB1CC1, RELN, RERE, RIPK3, RPS11, RPS6KB1, RPS6KB2, RPS6KC1, RPS9, RSPO1, RSPO2, RSPO3, RSPO4, RYK, SAE1, SBK1, SBK2, SDC4,
SF3A3, SFT2D1, SFT2D2, SGK1, SGK2, SGK3, SH3PXD2A, SH3PXD2B, SLC26A3, SLC37A1, SMAD4, SMAD7, SMG1, SNAP25, SNX1, SNX10, SNX11, SNX12, SNX2, SNX3, SNX30, SNX4, SNX7, SNX8, SOD2,
SP1, SPRED1, SPRYD3, SQSTM1, SRC, SRF, STARD9, STAU1, STAU2, STK11, STK16, STK17A, STK17B, STK24, STK25, STK26, STK3, STK32A, STK32B, STK32C, STK33, STK36, STK38, STK38L, STK39,
STK4, STK40, STMN1, STOM, STRA8, STX16, STX5, TAF1B, TCF7, TEN1-CDK3, TESK2, TIMM23, TIMM23B, TIPARP, TLR2, TLR4, TMED10, TMEM255A, TMOD3, TNF, TP53, TPD52L3, TPM3, TRAPPC10, TRAPPC8,
TRIB1, TRIB2, TRIB3, TRIM63, TRPC1, TRPC3, TRPC4, TRPC5, TRPC6, TRPC7, TRRAP, TSC2, TSR1, TSR2, TSSK1B, TSSK2, TSSK3, TSSK4, TSSK6, TVP23A, TVP23B, TVP23C, TXK, UBA1, UBA2,
UBA3, UBA5, UBA6, UBA7, UBL5, ULK3, USP15, USP2, USP21, USP26, USP29, USP32, USP37, USP43, USP50, USP8, UVRAG, VPS13A, VPS13B, VPS13C, VPS13D, VRK1, WDFY3, WDFY4, WDR45,
WDR45B, WIPI1, WIPI2, WNT8B, XPNPEP3, ZNRF3

Kinase: PDIK1L (PDLIM1 interacting kinase 1 like)
